GO term: presynaptic membrane assembly
Species: Gallus gallus
Database: Gene Ontology annotations
Description: The aggregation, arrangement and bonding together of a set of components to form a presynaptic membrane, including any proteins associated with the membrane, but excluding other cellular components. A presynaptic membrane is a specialized area of membrane of the axon terminal that faces the plasma membrane of the neuron or muscle fiber with which the axon terminal establishes a synaptic junction.
Identifier: GO:0097105
Synonyms: pre-synaptic membrane assembly
Parent terms: is a membrane assembly; is a presynaptic membrane organization; part of presynapse assembly
Aspect: biological process
Evidence codes: IEA electronic annotation

Genes annotated directly (1):
- LRP4 (LDL receptor related protein 4): involved in, IEA
